Organism: Homo sapiens
Source: GeneSigDB
Tissue: Embryonic Stem Cell
Study organism: Human
Platform: Illumina HumanWG 6 V2
Source paper: PMID 17823238, TableS7a1

Genes (23):
- AC005522.1
- BMP2 (bone morphogenetic protein 2)
- BMP4 (bone morphogenetic protein 4)
- BMP7 (bone morphogenetic protein 7)
- DLL1 (delta like canonical Notch ligand 1)
- EGF (epidermal growth factor)
- FGF18 (fibroblast growth factor 18)
- FGF19 (fibroblast growth factor 19)
- FGF2 (fibroblast growth factor 2)
- FGF3 (fibroblast growth factor 3)
- FGF5 (fibroblast growth factor 5)
- GDF5 (growth differentiation factor 5)
- GDF6 (growth differentiation factor 6)
- INHBA (inhibin subunit beta A)
- JAG1 (jagged canonical Notch ligand 1)
- JAG2 (jagged canonical Notch ligand 2)
- MDK (midkine)
- NRG1 (neuregulin 1)
- PTN (pleiotrophin)
- VEGFC (vascular endothelial growth factor C)
- VEGFD (vascular endothelial growth factor D)
- WNT2 (Wnt family member 2)
- WNT5A (Wnt family member 5A)

Signature: EmbryonicStemCell_Soh07_27genes_A
Supplementary Table 7. List of growth factor (GF) and receptor (GFR) interaction pairs. Selection criteria were 1) GF median signal intensity in MEF >10. Expression levels in human fibroblasts are also shown here for comparison; 2) GFR median signal intensity in ESC >50; 3) GFRs with expression changes of ESC/EB >1.2. The list is arranged in descending order of ESC/EB; Growth factors
